Arp2/3 protein complex
Danio rerio, Gene Ontology annotations

A stable protein complex that contains two actin-related proteins, Arp2 and Arp3, and five novel proteins (ARPC1-5), and functions in the nucleation of branched actin filaments.

Identifier: GO:0005885
Parent terms: is a protein-containing complex; part of actin cytoskeleton
Aspect: cellular component
Evidence codes: IBA biological aspect of ancestor; ISS sequence or structural similarity

Genes annotated directly (2):
- actr2a (actin related protein 2a): part of, ISS; IBA
- actr2b (actin related protein 2b): part of, ISS; IBA
